Organism: Mus musculus
Source: Mouse Genome Informatics, Mammalian Phenotype annotations of single-gene genotypes

Genes whose perturbation gives this phenotype (8):
- Nos3 (nitric oxide synthase 3, endothelial cell): Nos3<tm1Unc>/Nos3<tm1Unc> PMID:17446423
- Gfap (glial fibrillary acidic protein): Gfap<tm1Ldtk>/Gfap<tm1Ldtk> PMID:8893019
- Aqp4 (aquaporin 4): Aqp4<tm1.1Lmno>/Aqp4<tm1.1Lmno> PMID:21990350
- Ptafr (platelet-activating factor receptor): Ptafr<tm1Eit>/Ptafr<tm1Eit> PMID:16299272
- Nr3c1 (nuclear receptor subfamily 3, group C, member 1): Nr3c1<tm2.1Gsc>/Nr3c1<+> PMID:18523311
- Abcc4 (ATP-binding cassette, sub-family C member 4): Abcc4<tm1Jsch>/Abcc4<tm1Jsch> PMID:15314169; Abcc4<tm1Kruh>/Abcc4<tm1Kruh> PMID:17210706
- Nos1 (nitric oxide synthase 1, neuronal): Nos1<tm1Plh>/Nos1<tm1Plh> PMID:17446423
- Il1b (interleukin 1 beta): Il1b<tm1Lvp>/Il1b<tm1Lvp> PMID:11589427

Further genes annotated to more specific terms (15):
Abcb1a Tnfrsf21 Apoe Hrh3 Clcn2 Adgra2 Ramp2 Mmp9 Vwf Pdgfb Tnfrsf19 Cldn5 Mfsd2a Nox4 Agt

Phenotype: abnormal blood-brain barrier function
anomaly in the function of the group of barriers and transport systems in the brain capillary endothelium that controls the entrance of substances into the brain extracellular space from the blood
Identifier: MP:0005167
Synonyms: abnormal BBB function
Parent terms: is a abnormal blood vessel physiology; is a abnormal nervous system physiology
Child terms with annotated genes: impaired blood-brain barrier function (13); enhanced blood-brain barrier function (2)
